Organism: Rattus norvegicus
Source: miEAA, miRWalk GO mature

microRNAs (15):
rno-let-7d, rno-let-7d-3p, rno-miR-132-3p, rno-miR-150-5p, rno-miR-181a-5p, rno-miR-181b-5p, rno-miR-23a-3p, rno-miR-23b-3p, rno-miR-290, rno-miR-324-5p, rno-miR-328a-3p, rno-miR-342-3p, rno-miR-34a-5p, rno-miR-382-5p, rno-miR-7a-5p

microRNA set: GO0042734 presynaptic membrane
